Organism: Homo sapiens
Source: DGIdb

Targets (5):
- COX8A (cytochrome c oxidase subunit 8A): TTD
- CYP2C9 (cytochrome P450 family 2 subfamily C member 9): PharmGKB
- POLI (DNA polymerase iota): DTC
- PTGS1 (prostaglandin-endoperoxide synthase 1): inhibitor; ChEMBL
- PTGS2 (prostaglandin-endoperoxide synthase 2): inhibitor; ChEMBL

Compound: LORNOXICAM
